CAPN5-related vitreoretinopathy
Homo sapiens, GenCC gene-disease validity submissions

Identifier: MONDO:0100450

Genes (1):
- CAPN5 (calpain 5): definitive (autosomal dominant, ClinGen) PMID:1284594 PMID:23055945; strong (autosomal dominant, Labcorp Genetics (formerly Invitae)) PMID:23055945 PMID:24381307; definitive (autosomal dominant, G2P) PMID:1284594 PMID:2234842
